Gene list: Neonatal severe primary hyperparathyroidism ORPHA:417
Species: Homo sapiens
Database: Enrichr library Orphanet Augmented 2021
Set type: genes associated with a disease
Resource: http://www.orphadata.org/

Genes (102):
- GOLT1A (golgi transport 1A)
- GJB1 (gap junction protein beta 1)
- RBBP8NL (RBBP8 N-terminal like)
- RFX6 (regulatory factor X6)
- CDC50B (cell division cycle 50 P4-ATPase accessory subunit B)
- HNF1B (HNF1 homeobox B)
- CLDN3 (claudin 3)
- BSPRY (B-box and SPRY domain containing)
- BICDL2 (BICD family like cargo adaptor 2)
- LPA (lipoprotein(a))
- BNIP5 (BCL2 interacting protein 5)
- C1orf210 (chromosome 1 open reading frame 210)
- TMEM125 (transmembrane protein 125)
- ERBB3 (erb-b2 receptor tyrosine kinase 3)
- SOWAHB (sosondowah ankyrin repeat domain family member B)
- LAD1 (ladinin 1)
- TMPRSS2 (transmembrane serine protease 2)
- MAPK13 (mitogen-activated protein kinase 13)
- ELF3 (E74 like ETS transcription factor 3)
- GRHL2 (grainyhead like transcription factor 2)
- MUC20 (mucin 20, cell surface associated)
- PRSS8 (serine protease 8)
- CFTR (CF transmembrane conductance regulator)
- HOOK1 (hook microtubule tethering protein 1)
- SH3YL1 (SH3 and SYLF domain containing 1)
- UCN3 (urocortin 3)
- KIF12 (kinesin family member 12)
- CGN (cingulin)
- CRB3 (crumbs cell polarity complex component 3)
- SLC6A19 (solute carrier family 6 member 19)
- ESRP1 (epithelial splicing regulatory protein 1)
- TJP3 (tight junction protein 3)
- ILDR1 (immunoglobulin like domain containing receptor 1)
- VTCN1 (V-set domain containing T cell activation inhibitor 1)
- CDH1 (cadherin 1)
- PRSS22 (serine protease 22)
- SPINT1 (serine peptidase inhibitor, Kunitz type 1)
- EPHB6 (EPH receptor B6)
- EHF (ETS homologous factor)
- C1orf116 (chromosome 1 open reading frame 116)
- IRF6 (interferon regulatory factor 6)
- INS (insulin)
- PRR15L (proline rich 15 like)
- BICDL1 (BICD family like cargo adaptor 1)
- CACNA1D (calcium voltage-gated channel subunit alpha1 D)
- PNLIP (pancreatic lipase)
- MACC1 (MET transcriptional regulator MACC1)
- GC (GC vitamin D binding protein)
- RORC (RAR related orphan receptor C)
- EPCAM (epithelial cell adhesion molecule)
- KL (klotho)
- UBXN10 (UBX domain protein 10)
- SPINT2 (serine peptidase inhibitor, Kunitz type 2)
- SLC17A4 (solute carrier family 17 member 4)
- FAM3B (FAM3 metabolism regulating signaling molecule B)
- SACK1F (scaffolding CK1 anchoring protein F)
- RAB11FIP4 (RAB11 family interacting protein 4)
- PLA2G4F (phospholipase A2 group IVF)
- PKHD1 (PKHD1 ciliary IPT domain containing fibrocystin/polyductin)
- BLNK (B cell linker)
- CASR (calcium sensing receptor)
- KDF1 (keratinocyte differentiation factor 1)
- PRSS1 (serine protease 1)
- RBM47 (RNA binding motif protein 47)
- KCNK16 (potassium two pore domain channel subfamily K member 16)
- RASSF6 (Ras association domain family member 6)
- MAP7 (microtubule associated protein 7)
- SLC5A1 (solute carrier family 5 member 1)
- ACSM1 (acyl-CoA synthetase medium chain family member 1)
- FAM110C (family with sequence similarity 110 member C)
- SLC44A4 (solute carrier family 44 member 4)
- VWA2 (von Willebrand factor A domain containing 2)
- SCTR (secretin receptor)
- AZGP1 (alpha-2-glycoprotein 1, zinc-binding)
- SLC13A2 (solute carrier family 13 member 2)
- EPHA1 (EPH receptor A1)
- PROM2 (prominin 2)
- CBLC (Cbl proto-oncogene C)
- EPHX2 (epoxide hydrolase 2)
- MFSD6L (major facilitator superfamily domain containing 6 like)
- FUT3 (fucosyltransferase 3 (Lewis blood group))
- MAB21L4 (mab-21 like 4)
- OVOL2 (ovo like zinc finger 2)
- TRPV6 (transient receptor potential cation channel subfamily V member 6)
- PIK3C2G (phosphatidylinositol-4-phosphate 3-kinase catalytic subunit type 2 gamma)
- CLDN8 (claudin 8)
- FAAH (fatty acid amide hydrolase)
- FAAH2 (fatty acid amide hydrolase 2)
- TTC22 (tetratricopeptide repeat domain 22)
- TMC4 (transmembrane channel like 4)
- UMOD (uromodulin)
- TMEM61 (transmembrane protein 61)
- OVOL1 (ovo like transcriptional repressor 1)
- ST14 (ST14 transmembrane serine protease matriptase)
- MARVELD3 (MARVEL domain containing 3)
- ALDOB (aldolase, fructose-bisphosphate B)
- TTR (transthyretin)
- HPN (hepsin)
- CAPN13 (calpain 13)
- GSTA1 (glutathione S-transferase alpha 1)
- RAB25 (RAB25, member RAS oncogene family)
- HMGCS2 (3-hydroxy-3-methylglutaryl-CoA synthase 2)
